microRNA set: GO0048853 forebrain morphogenesis
Species: Rattus norvegicus
Database: miEAA, miRWalk GO mature

microRNAs (3):
rno-miR-21-5p, rno-miR-132-3p, rno-miR-494-3p
